# nuclease activity

Organism: Candida parapsilosis CDC317
Source: Gene Ontology annotations
Aspect: molecular function
Evidence codes: IEA electronic annotation

Catalysis of the cleavage of ester linkages within nucleic acids.

Genes annotated directly: enables, IEA (10):
DNA2, CPAR2_800550, RAD2, EXO1, CPAR2_204230, RAD1, CPAR2_603660, APN2, MRE11, CPAR2_403330

Further genes annotated to more specific terms (32):
ORF5, NTG1, CPAR2_208210, CPAR2_805020, MRPL3, CPAR2_101030, REX3, CPAR2_201820, ORF1, RAT1, CPAR2_102200, CapafMp03.2, CCR4, FPG1, CapafMp06.2, RBT7, CPAR2_700970, CapafMp06.1, CPAR2_206930, CPAR2_805190, CPAR2_700690, CPAR2_504010, MSU1, IRE1, KEM1,
RRP6, CPAR2_700760, NUC1, CPAR2_703690, SSD1, POP2, ORF6

Identifier: GO:0004518
Parent terms: is a catalytic activity, acting on a nucleic acid
Child terms with annotated genes: endonuclease activity (23); exonuclease activity (15); DNA nuclease activity (8); RNA nuclease activity (20)
